Pericyte Undefined Human
Homo sapiens, Enrichr library CellMarker 2024

Set type: marker genes of a cell type
Resource: http://bio-bigdata.hrbmu.edu.cn/CellMarker/

Genes (12):
ANPEP, CD44, CSPG4, DAPK3, ITGB1, MCAM, MME, NT5E, PDGFA, PDGFRB, SMN1, THY1
